# P70S6K

Organism: Homo sapiens
Source: KEA3, The Kinase Library library
Content: substrates predicted from peptide-array kinase motifs

Predicted substrates (821):
PTPDC1, RFX7, BNC1, DRD3, KIAA1671, GAB2, ILDR1, DONSON, TNS1, METAP2, NCF1, BAD, PPP1R18, ZNF384, USP37, TRIM17, RTN4, KCNJ16, ZNF512B, ZNF219, TOPBP1, ITGA6, PLPP7, SRSF12, RPL27A,
DDRGK1, LARP4B, H2BC9, AFAP1L1, KCNMB4, ATP1A1, BRCA1, GAS2L1, FLII, GRIN1, RWDD2B, NSD2, DMWD, WNK4, EPB41L4A, ARHGAP45, LDB1, REPS1, DOP1A, RNF19A, AURKB, BMAL1, MCM9, SMARCC1, ABLIM3,
LIN9, FOXO3, LIMK1, KANK1, BAHD1, AFF4, RUNDC3A, CCDC61, EHMT2, NR4A3, MAST4, MEPCE, RIPOR2, SNURF, SRGAP3, TESK2, MYCT1, UCKL1, RBM5, RREB1, CAMKK1, CDCA7L, RFX5, DGKZ, STX5,
LARP1, PRKD1, APAF1, PHIP, PPP1R12A, PDE3B, MAPKAP1, SVIL, KCNN2, EFNB2, KMT2B, SGO2, FRS2, RABEP1, POM121C, MCTP2, RIPK1, ARID4B, PPHLN1, USP24, ZMYM4, MIDEAS, EPC1, SPEG, APOBEC3B,
UBR5, MLPH, RPL15, STK11, TATDN2, COL17A1, ITPR3, EDC3, IRS2, DSN1, KCNH2, SRSF3, GIT2, ARHGEF28, FAM13A, GLI2, BOD1L1, ZNF507, H2BC15, MAST1, RARA, GABRB3, H2BC21, NEO1, SLC9A3,
MORC3, SEMA6B, APTX, ATR, MARK4, TRAPPC1, WNK1, SYDE1, DR1, ZFHX3, EZH2, EIF4B, RAB25, KNOP1, ANKRD26, AKAP5, PHKA1, RHBDF1, SENP2, MYO10, LARP1B, CUX1, DSP, COMMD3-BMI1, RAPGEF6,
HUWE1, USP35, DLG5, LEMD2, SBSPON, DUSP11, SPATA18, KCNK9, BDP1, PABIR1, GSK3B, PTK6, HSD17B11, SLC8B1, MN1, MAPT, TMEM209, POLR1E, ZBTB11, CDC25B, STYXL2, ATL2, TJP2, SLX9, ARID4A,
TULP4, H2BC6, TTN, DENND1B, PROSER2, AURKC, UBA1, WDR13, GANAB, SECISBP2L, AGAP3, CASKIN1, CEP112, MYO3A, CYTH2, PPM1H, NR4A2, SORBS2, CAMKK2, BMP2K, DAPK3, ZNF212, BEGAIN, SLC66A2, THRAP3,
RPS6KA4, MAK16, MPIG6B, RBM15B, MSL2, AKNA, ITPKB, ATG16L2, SLF2, MISP3, CFTR, SCAF1, H2BC11, TASOR, TRA2B, LRCH3, RALGAPA2, PHF14, FLNA, TP53RK, PRPF38B, KCNK3, PLCL2, CTDP1, DTNBP1,
CIC, CRACD, ARHGAP35, PHC3, TPR, ARHGEF26, LRPAP1, RIN2, RBM27, AKAP9, QTRT2, SMARCAD1, AGAP2, MYOM2, BMI1, TBC1D14, SALL3, TUT7, KIF27, PHYKPL, PPIP5K2, BLNK, DDX20, BRD2, NHSL3,
DENND6A, PHKA2, SUCO, RASSF1, ARHGAP23, EOMES, ATF1, PYGB, TCOF1, CDK14, NCOR2, KMT2D, CTDSPL2, CDKN1A, CASP9, LMNB2, MXD1, NT5C, RSF1, NEBL, GPBP1, GALNT5, SASH1, NET1, MIER1,
H2BC26, H2BC3, TNS3, CD74, BIVM, PROM2, CDC42BPA, CABLES1, RRAD, PCGF2, TERF2IP, CDK12, PRKDC, ATXN1, KANK2, NHS, ARHGAP22, ITPR1, KRTCAP3, CHKB, PLEC, PPP1R1C, TEX2, FLNC, SLC18B1,
PHLDB1, ASAP3, ZC3HC1, PARD3, MAST3, PELI1, PIANP, RACGAP1, PIMREG, ERMP1, MAP4K1, SKA3, RNF157, GRK7, EEIG2, GARRE1, NKRF, PRKD2, CHD1, NOS3, ERC1, ERBB2, RPTOR, SFPQ, TNNI3,
BCOR, ALKBH5, RHBDF2, TCF20, OBSCN, PKD2, H2BC18, SFR1, PRM2, MYO1F, SQSTM1, SP100, TTC39A, KIF13B, TGFB1I1, GUCA1B, SEC23A, MYO9B, EHBP1L1, MAP3K11, LYAR, DMXL2, DRD2, RBM17, IRS1,
CDK13, CNOT12, SPATS2, SH2D3A, ADAM22, ZNF609, HEATR3, KIF14, SETD2, ZZEF1, CGNL1, FBXW7, REEP3, WDR43, RAB11FIP4, REPS2, C2CD5, GOLGA3, USP13, CREBZF, RAB11FIP3, ZNF106, ITPR2, ORAI1, APBB1,
RASAL2, DDA1, IRAG2, EIF2AK3, UBE2O, PFAS, HMGXB4, SCARF1, KIF23, TBC1D2, SRSF4, RAPGEF2, RASGRF1, RPL34, RAB3GAP1, TBC1D1, ALPK3, ZNF395, ZNF839, CCPG1, DNAJC8, CHERP, CASKIN2, ARHGAP20, CASTOR1,
ALOX5, H2BC13, SPATA13, CDK16, HEXD, ANKRD33B, LAD1, PHLDB2, AFDN, NLGN2, AKAP12, KLHL3, EMSY, GSK3A, DMAP1, RSBN1, IWS1, PITPNC1, ERRFI1, SEPTIN1, H2BC7, HIRA, MYPN, SLC9A1, GPR15,
SLC4A2, TBX21, BTK, INTS3, MCOLN2, FCHO1, PPP1R8, BICDL2, MSN, SUPT16H, KAZN, BLVRA, CREBBP, BRAF, PIGB, ESR2, PAK3, P4HA1, RPS6, HECW2, ATRX, H2BC8, PPARGC1A, USP20, SIK2,
EYA1, PREX1, NLGN4X, GTSE1, EPRS1, THOC5, CREB1, PIP5K1C, GOLGA4, EIF5B, ZC3H11A, MAP3K5, ZFC3H1, ELF3, JADE2, SRSF2, H2BC12, SRRM1, MATR3, PTGFRN, PHF8, NCAPD3, EPS8L1, SELENON, ARHGAP21,
SAMSN1, ULK1, ITGB1BP1, CD244, ATP10D, TAF15, DAPK2, GTF2F1, LYST, GTF3C1, SRSF1, AEBP2, TFB1M, RPS6KA2, ATXN7L2, ANKRD2, PLCB3, RASGRP2, KSR1, MAST2, CLASP1, IRS4, TSC2, IL2RA, GATA1,
IER2, ZC3H11B, GPR161, BRWD3, ARID5B, SACK1H, LRRFIP1, OSBPL5, SLBP, RBM34, RGS18, DVL3, CAMSAP2, ARHGAP11A, ZNF687, MDM2, AFF2, PFKFB2, PLD1, MTSS1, ATOSB, BAIAP2L2, HLA-A, TIAM1, HEXIM1,
ABI2, CBX4, MARK1, HCN4, DDX54, SHE, YJU2B, SUN2, KDM3A, ZBTB44, SKP2, MICAL1, H2BC5, DDX3X, DLC1, DLGAP1, H2BC12L, CDCA7, HTATSF1, H2BC10, PPP1R3G, NSMCE4A, FHOD1, GRM7, ADRB1,
SON, EP400, ARHGAP39, ZNF337, PTPN12, PTK2, TRA2A, WDR81, CAAP1, PHB2, TOP2A, ZC3H18, EI24, MEX3C, ZNF185, PRICKLE3, PHF3, PFKP, NKTR, SLK, PNN, DEPDC5, PAK6, CASR, IBTK,
LIMCH1, PRRC2C, HBP1, PABIR2, PHACTR4, SOX9, STARD8, SRSF10, EIF4ENIF1, KSR2, CDR2L, DISP2, ARHGAP9, SRRM2, ARGLU1, MVD, FOXG1, CEP170B, DUOX1, PPDPF, ANKS1A, S1PR1, CDC25A, LIMK2, CEP128,
UVSSA, NR4A1, AHNAK, RASGRF2, NES, ZNF318, DMXL1, ADCY5, CEP131, LRRFIP2, H2BC14, CAMK2A, UVRAG, STK11IP, KIF4A, CCDC88A, PYGM, CTR9, GPATCH2, RAP1GAP2, JMJD6, SSTR5, NFATC4, TAF3, P3H3,
ASXL2, INCENP, RASAL3, SYTL1, MICAL3, CCDC120, KIF2A, ESR1, CTNNB1, PCF11, PRR36, MLLT3, SF1, FAM53B, SLA, RHOA, IRAG1, MYO5B, KNL1, ASH1L, RGS3, LMO7, ZCCHC17, EIF4G1, MTSS2,
DLG1, BEST1, MYO1E, MKI67, NUFIP2, NCOR1, MICALL1, ACIN1, ZFP36L1, POM121, CABLES2, PBRM1, BACH2, GAS7, RARG, GPBP1L1, PRKAR2A, MBD3, RGL2, STARD13, TBC1D4, NDRG3, FAM47A, PDCD4, PRRC2B,
SLC4A1, STX7, MAP3K3, TNFRSF11A, BRD1, DOT1L, DTL, RAPGEF1, SKI, JMY, PIK3AP1, POU5F1, NFATC2, PPP1R1A, HELLS, PPP2R5D, SPECC1L, TOP2B, CCNY, PHF20, PRKAG2, TRPS1, FRMD4A, PDE3A, ARHGAP19,
CDK17, GATA2, SYNE2, SHKBP1, RUVBL2, HSP90AB1, FILIP1, CLK4, NCAPH, SETX, RASD2, RAP1B, GFAP, SLC6A15, IL1A, MYD88, H2BC4, CDK18, MELK, NADK, VEPH1, PXN, PPP6R3, AKAP13, BSN,
TJP3, PREP, XPC, ZC3H13, GPRIN3, CLK2, PPP1R1B, KAT6A, STAR, MAP2, SLC41A3, WRNIP1, KMT2A, KLHDC7B, MACF1, WWC3, ATAD2, PYGO2, PIP5K1B, HNRNPU, LAG3, CCNYL1, ACTL8, CLCN2, TSPYL2,
PPP1R12C, CDK11B, MAGEA1, GON4L, RIF1, ZNF518A, DOCK2, TOR4A, FGF2, MTUS1, SAP30L, INF2, CCDC86, HDGFL2, LBR, PHRF1, ZFR, MAP3K2, NFKB2, CDCA2, SETD1A, PRKD3, DAAM2, VASP, DENND4A,
TTC39B, CBFA2T2, CLK3, SCAP, LURAP1, FBXO41, PLXNB1, PLEKHG2, RYR2, ORC3, TMEM217, PANK2, FHOD3, PLEKHO1, FRMD4B, URI1, SIPA1L1, GPATCH8, SMCHD1, UBE2S, TBC1D30, FHIP1B, LLGL2, PRRT3, P2RY2,
DCAF10, ZRANB2, EP300, UCK2, RNF111, MYO5A, CAMSAP1, NUAK1, ZFP91, GEMIN2, TWIST1, PHETA1, SMARCC2, PYGL, KCNK5, LYL1, DLGAP5, PML, DGAT1, XIAP, NFATC1
